Kinase: STK3 (serine/threonine kinase 3)
Species: Homo sapiens
Database: KEA3, PhosD.All library
Content: substrates predicted by PhosD

Predicted substrates (180):
ABL1, ABL2, AKT1, AKT3, ALK, ARAF, ARRB1, ARRB2, ATM, AURKA, AURKB, BLK, BMX, BRSK1, BSG, CAMK2B, CAMKK2, CDK1, CDK2, CDK3, CDK4, CHEK1, CHEK2, CHUK, CSF1R,
CSNK1E, CSNK2A1, DAPK1, DCLK2, DCUN1D1, DYRK1B, DYRK3, EGFR, EPHA1, EPHA2, EPHA4, EPHA5, EPHA8, EPHB3, EPHB4, ERBB2, ERBB4, FER, FGFR1, FGFR2, FGFR3, FGFR4, FLNA, FLT1, FLT4,
FN1, FSD1, GSK3A, HIPK1, HLA-DRA, HLA-DRB1, HLA-DRB3, HLA-DRB4, HLA-DRB5, HLCS, IGSF8, IKBKB, IKBKE, ITCH, JAK2, JAK3, KDR, KIRREL1, KIT, LATS1, LATS2, LIMK1, LRRK2, LTK, MAGI1,
MALT1, MAP2K1, MAP2K2, MAP3K11, MAP3K2, MAP3K3, MAP4K2, MAPK1, MAPK12, MAPK13, MAPK14, MAPK3, MAPK7, MAPK8, MAPK9, MAPKAPK2, MAPKAPK3, MAPKAPK5, MARK1, MARK2, MAST2, MERTK, MET, MKNK2, MST1R,
NEK1, NEK11, NEK2, NEK6, NLK, NTRK2, NTRK3, NUAK1, NUAK2, OTUD7A, PAK2, PAK5, PAK6, PASK, PCIF1, PDGFRA, PDPK1, PIN1, PKM, PLK1, PRKAA2, PRKCD, PRKCE, PRKCH, PRKCI,
PRKCQ, PRKCZ, PRKD1, PRKD3, PRKG2, PTK2, RAF1, RASSF1, RASSF2, RASSF3, RASSF4, RASSF5, RASSF6, RELA, RET, ROS1, RPS6KA2, RPS6KA3, RPS6KA5, RUNX1, RUNX2, RUNX3, SAV1, SQSTM1, STK11,
STK16, STK25, STK3, STK33, STK38, STK4, SYK, TAOK2, TBK1, TBX5, TEK, TGM2, TNRC6A, TNRC6B, TP53, TP63, TP73, TSSK2, TTN, TYRO3, UBE2K, UBXN7, UTRN, VHL, WAC,
WNK1, WWC1, WWTR1, YAP1, YES1
